Organism: Homo sapiens
Source: Enrichr library PFOCR Pathways 2023
Set type: genes read from a pathway figure of a published paper
Resource: https://pfocr.wikipathways.org/

Genes (16):
EIF4B, EIF4E, ELF1, ELF2, ELF3, ELF5, IRS1, PDCD4, PDK1, PLP2, PTEN, RHEB, TBC1D7, TFEB, TSC2, ULK1

Gene set: PMC7485269 F2
Study: PMC7485269
